# BACH2 (BACH transcriptional regulator 2)

Organism: Homo sapiens
Source: ChEA3 tissue library, adipose
Content: genes co-expressed with the factor in samples of this tissue

Co-expressed genes (300):
VENTX, Z97634.3, STOX2, OAZ3, CH17-64J14.4, TMEM213, HRK, MTATP6P2, RP5-877J2.1, THAP12P2, CTD-3088G3.8, METTL6, XK, PPP1R26P4, RP11-325P15.1, MRPS21P1, RP11-424C20.2, AC004158.1, CTD-2265D6.2, CABP4, RP11-315D16.2, CTC-281F24.3, LA16C-431H6.6, GDPD1, UBQLNL,
AC006116.27, HPSE, DCDC2, FSD1, SLC67A1-AS, SLC38A6, FOXF2, VSIG2, STUM, CRPPA, TUBD1, PARD6G, ZNF641, FAM86C2P, PCDHGB2, TMEM154, DELEC1, NRF1, UBIAD1, ABCA13, SLC24A1, ZSCAN2, XKR8, LNX2, SNAI3,
RP11-705C15.2, ETV6, LYSMD3, GOLGA2P5, PIGA, NAA80, DUSP11, ZSCAN29, FBXW11, WDR76, KDM4A, RP11-488C13.1, NOM1, H2BC26, PATZ1, STAG3L2, PLEKHG1, ZNF778, DNAL4, ZNF43, SRBD1, FAUP1, CSTF1, ZNF510, METTL8,
RP11-449H3.3, ACOT11, STK4, AKAP19, PIGM, DNASE1, ARHGAP10, CEP85L, TIGD2, PLPPR2, DOK5, RPRD2, NKAP, DHX33, SETP5, DHODH, MRPL48, TNNT1, RCHY1, PDGFC, RAB21, CEP104, SUZ12P1, HDAC4, ZC3HAV1,
CUL9, MIDEAS, INAFM1, BRD3, CDKAL1, REC8, CH17-385C13.2, HEXIM1, NCF1, RBM33, CARD19, MRE11, SCLY, ATF1, ZFP91-CNTF, MMRN1, NPTXR, RBM23, RAD54L2, CCDC127, NFE2L3, LAGE3, POGLUT1, AMFR, ZNF528,
TSHZ1, SENP5, HIVEP2, NXPE3, ITGA8, SNCA, TSTD2, ZCCHC2, GPBAR1, THAP3, KIF2A, HIPK1, TBC1D22A, GDF7, MTERF4, WNT3, DCUN1D3, MAX, SLC12A6, H3C15, H3C14, ERBIN, ACSL6, GALNS, PLEKHA1,
DCP1A, SLC43A2, SLC11A1, CHST5, PEX13, H2BC6, LLPH, NOL9, CASK, B3GNT2, GTF2IRD2, COG2, CCDC180, ZNF322, UPF2, MTTP, BIN2, XPO6, GTF3C2, NOCT, TBR1, LMOD3, TJAP1, NABP1, NMD3,
ZKSCAN1, ARID2, SIK3, RAB11A, PIGR, RCCD1, PDGFA, RNF123, ZNF277, SEMA3F, METTL17, USP49, ZNF286B, PAX5, HAUS5, ABHD5, ACVR2A, NOP10, DOP1A, PRRG3, GRIN2A, SENP2, SLITRK5, EFCAB11, RP11-69A21.2,
APBA1, WDR36, MAFF, C1QTNF7, RP1-73A14.1, ADAP2, VDAC1P8, ST8SIA1, RBMY2TP, VENTXP3, PCSK6, GRM3, SPTLC3, ZFHX3, IKZF3, ANO5, TNFRSF13C, PARP12, TEX21P, SRGAP1, CD226, KDSR, KAT7, ARID1A, SIRT1,
FILIP1, EGLN3, MOGAT3, ADH6, CWC15, CD47, GGH, LLNLF-187D8.1, AP000925.2, BTBD7P1, EFR3B, OSBPL6, OCLN, CEP41, KSR2, SCAF8, MYO9A, NFAT5, RUNX3, CYP1A2, RP11-12A20.11, GINS4, SKIDA1, ZNF75A, CDC42,
PLCE1, OR8B1P, RP11-617J18.1, HINFP, RP11-588H23.5, LRRC69, MAF, ERVMER34-1, LCOR, ANKS1B, AGO2, CACNB4, EYA1, LDB3, ZNF891, PAX1, ONECUT2, RP11-212D3.2, SYT5, TRIM41, RGS9, PXMP4, APC, FAM110B, IL5RA,
RP11-229P13.2, RAP2C, AC009491.2, AMER3, RIC3, ERCC4, LIPH, CDH7, KCNMB1, CNOT1, NPAS3, RP5-994D16.11, RP11-503N18.5, EPPK1, ANK3, PPARA, ASB15, AC073055.2, CTSLP2, HEPACAM, RAD52, NAALADL2, FCGR2A, ATP1B2, SYT14
